lobar bronchus mesenchyme
Mus musculus, Alliance of Genome Resources curated wild-type expression

Identifier: EMAPA:32698
Parent terms: is a bronchus mesenchyme; is a lung mesenchyme; part of lobar bronchus
Child terms with annotated genes: left lung rudiment lobar bronchus mesenchyme (2); left lung lobar bronchus mesenchyme (4); right lung lobar bronchus mesenchyme (1); right lung accessory lobe lobar bronchus mesenchyme (1); right lung caudal lobe lobar bronchus mesenchyme (1); right lung cranial lobe lobar bronchus mesenchyme (1)
Aspect: anatomical structure

Genes expressed here (17):
- Acta2 (actin alpha 2, smooth muscle, aorta): (TS22, immunohistochemistry) PMID:9636077
- Ahr (aryl-hydrocarbon receptor): (TS21, RNA in situ) PMID:8589437
- Axin2 (axin 2): (TS21, knock-in reporter) PMID:29428562; (TS20, knock-in reporter) PMID:26093309
- Col6a1 (collagen, type VI, alpha 1): (TS21, immunohistochemistry) PMID:8853993
- Des (desmin): (TS22, immunohistochemistry) PMID:9636077
- Eln (elastin): (TS27, RNA in situ) PMID:10970822
- Foxf2 (forkhead box F2): (TS23, RNA in situ) PMID:20553735; (TS21, RNA in situ) PMID:20553735; 3 more
- Hgf (hepatocyte growth factor): (TS21, RNA in situ) PMID:8631159
- Mgp (matrix Gla protein): (TS25, RNA in situ) PMID:7754814
- Myc (Myc proto-oncogene, bHLH transcription factor): (TS22, RNA in situ) PMID:2031852
- Neo1 (neogenin): (TS22, immunohistochemistry) PMID:16552762
- Notum (notum palmitoleoyl-protein carboxylesterase): (TS21, RNA in situ) PMID:29428562; (TS20, RNA in situ) PMID:29428562; 1 more
- Plxna1 (plexin A1): (TS21, RNA in situ) PMID:11442635; (TS23, RNA in situ) PMID:11442635; 2 more
- Ptch1 (patched 1): (TS19, knock-in reporter) PMID:28939119
- Rarb (retinoic acid receptor, beta): (TS21, RNA in situ) PMID:12834868; (TS21, RNA in situ) PMID:10842077
- Spred2 (sprouty-related EVH1 domain containing 2): (TS21, knock-in reporter) PMID:20882678
- Tgfb1i1 (transforming growth factor beta 1 induced transcript 1): (TS22, RNA in situ) PMID:11437454

Further genes annotated to more specific terms (5):
- Fgf10 (fibroblast growth factor 10)
- Kit (Kit proto-oncogene receptor tyrosine kinase)
- Sfi1 (Sfi1 homolog, spindle assembly associated (yeast))
- Rarg (retinoic acid receptor, gamma)
- Foxf1 (forkhead box F1)
